# SNU-C5

Organism: Homo sapiens
Source: Harmonizome dataset COSMIC Cell Line Gene CNV Profiles
Set type: cell line
Association: gene-cell line associations by copy number variation of gene across cell lines
Measurement: copy number variation by microarray

cell line derived from large_intestine (Cancer Cell Line Encyclopedia)

Low copy number (12):
- TCAF2 (TRPM8 channel associated factor 2)
- LOC154761 (family with sequence similarity 115, member C pseudogene)
- CTAGE6 (CTAGE family member 6)
- TCAF1 (TRPM8 channel associated factor 1)
- ZNF81 (zinc finger protein 81)
- CXXC1P1 (CXXC finger protein 1 pseudogene 1)
- UXT (ubiquitously expressed prefoldin like chaperone)
- VCX (variable charge X-linked)
- CCSER1 (coiled-coil serine rich protein 1)
- MIR4767 (microRNA 4767)
- PUDP (pseudouridine 5'-phosphatase)
- STS (steroid sulfatase)
